KIF9 (Homo sapiens): relations recorded in curated interaction databases

KIF9 interacts with ACBD4 (IntAct/BioGRID) [PMID 26871637]; ALAS1 (IntAct/BioGRID) [PMID 32296183]; AMOTL2 (IntAct/BioGRID) [PMID 32296183]; ATP5IF1 (IntAct/BioGRID) [PMID 32296183]; BLZF1 (IntAct/BioGRID) [PMID 32296183]; CARD9 (IntAct/BioGRID) [PMID 25416956]; CCDC125 (IntAct/BioGRID) [PMID 32296183]; CYTIP (IntAct/BioGRID) [PMID 32296183]; DISC1 (IntAct/BioGRID) [PMID 32296183]; EFHC2 (IntAct/BioGRID) [PMID 25416956]; EMD (IntAct/BioGRID) [PMID 32296183]; FXR1 (IntAct/BioGRID) [PMID 32296183]; GOLGA6A (IntAct/BioGRID) [PMID 32296183]; HMBOX1 (IntAct/BioGRID) [PMID 32296183]; HNF4A (BIND) [PMID 14988562]; HNRNPH1 (BioGRID) [PMID 26760575]; HOOK2 (IntAct/BioGRID) [PMID 32296183]; HSF2BP (IntAct/BioGRID) [PMID 32296183]; IHO1 (IntAct/BioGRID) [PMID 32296183]; IKZF1 (IntAct/BioGRID) [PMID 25416956]; IKZF3 (IntAct/BioGRID) [PMID 32296183]; INKA1 (IntAct/BioGRID) [PMID 32296183]; IQCB1 (IntAct/BioGRID) [PMID 32296183]; JAKMIP2 (IntAct/BioGRID) [PMID 25416956]; KANK2 (IntAct/BioGRID) [PMID 32296183].
KIF9 interacts with KCTD9 (IntAct/BioGRID) [PMID 32296183]; KRT75 (IntAct/BioGRID) [PMID 32296183]; KRTAP10-3 (BioGRID) [PMID 25416956]; KRTAP10-6 (IntAct/BioGRID) [PMID 32296183]; KRTAP10-9 (IntAct/BioGRID) [PMID 25416956]; LZTS1 (IntAct/BioGRID) [PMID 32296183]; LZTS2 (IntAct/BioGRID) [PMID 25416956]; MAD1L1 (IntAct/BioGRID) [PMID 32296183]; MID1 (IntAct/BioGRID) [PMID 32296183]; MID2 (IntAct/BioGRID) [PMID 32296183]; MINDY3 (IntAct/BioGRID) [PMID 28514442]; MIPOL1 (IntAct/BioGRID) [PMID 32296183]; NAB2 (IntAct/BioGRID) [PMID 32296183]; NEDD8-MDP1 (BioGRID) [PMID 33961781]; OIP5 (IntAct/BioGRID) [PMID 32296183]; OOEP (IntAct/BioGRID) [PMID 32296183]; PIBF1 (BioGRID) [PMID 32296183]; PNMA5 (IntAct/BioGRID) [PMID 32296183]; PPP1R13B (IntAct/BioGRID) [PMID 32296183]; PRICKLE1 (IntAct/BioGRID) [PMID 32296183]; PRMT6 (IntAct/BioGRID) [PMID 23455924, 25416956]; RBM48 (IntAct/BioGRID) [PMID 32296183]; RBM5 (BioGRID) [PMID 30217970]; ROPN1 (IntAct/BioGRID) [PMID 25416956]; SHISA6 (IntAct/BioGRID) [PMID 32296183].
KIF9 interacts with SLAIN1 (IntAct/BioGRID) [PMID 32296183]; SSX2IP (IntAct/BioGRID) [PMID 25416956]; STEEP1 (IntAct/BioGRID) [PMID 32296183]; TFIP11 (IntAct/BioGRID) [PMID 32296183]; TP53 (BioGRID) [PMID 32807901]; TRIM27 (IntAct/BioGRID) [PMID 25416956]; TRIM37 (IntAct/BioGRID) [PMID 25416956]; TRIM54 (IntAct/BioGRID) [PMID 32296183]; VIM (IntAct/BioGRID) [PMID 32296183]; VPS52 (IntAct/BioGRID) [PMID 32296183]; ZBTB8A (IntAct/BioGRID) [PMID 25416956, 32296183]; ZC2HC1C (IntAct/BioGRID) [PMID 32296183]; ZCCHC7 (IntAct/BioGRID) [PMID 32296183]; ZNF417 (IntAct/BioGRID) [PMID 32296183]; ZNF436 (IntAct/BioGRID) [PMID 32296183]; ZNF566 (IntAct/BioGRID) [PMID 32296183]; ZNF572 (IntAct/BioGRID) [PMID 32296183]; ZRANB1 (IntAct/BioGRID) [PMID 32296183].